Disease: endometrial serous adenocarcinoma
Species: Drosophila melanogaster
Database: Alliance of Genome Resources disease annotations
Description: A uterine corpus cancer that is characterized histologically by papillae with fibrovascular cores, marked nuclear atypia, psammoma bodies and cilia.
Identifier: DOID:5750
Synonyms: PAPILLARY CARCINOMA OF THE CORPUS UTERI; type 2 endometrial cancer; Type 2 endometrial carcinoma; Type II endometrial cancer; type II endometrial carcinoma; UPSC
Parent terms: is a endometrial adenocarcinoma; is a serous cystadenocarcinoma; is a uterine corpus cancer
Evidence codes: IEA electronic annotation

Associated genes (1):
- PolE1 (DNA polymerase epsilon subunit 1): implicated via orthology, IEA based on POL2 (Sce)
